Set: Extracranial neuroblastoma
Species: Homo sapiens
Database: Harmonizome dataset DISEASES Text-mining Gene-Disease Association Evidence Scores 2025
Set type: disease
Association: gene-disease associations from automated text-mining of biomedical literature
Measurement: association by text-mining

Genes (11):
- MYCN (MYCN proto-oncogene, bHLH transcription factor)
- MXD4 (MAX dimerization protein 4)
- VIP (vasoactive intestinal peptide)
- FEZ1 (fasciculation and elongation protein zeta 1)
- SYP (synaptophysin)
- CD99L2 (CD99 molecule like 2)
- MYOG (myogenin)
- CD99 (CD99 molecule (Xg blood group))
- IYD (iodotyrosine deiodinase)
- CAVIN3 (caveolae associated protein 3)
- EWSR1 (EWS RNA binding protein 1)
